ceh-22 (Homeobox domain-containing protein;Homeobox protein ceh-22) (part 3 of 4)
Caenorhabditis elegans, TF2DNA, genes with a predicted binding site upstream

Predicted targets, continued:
C17H11.4, nhr-210, fipr-20, tag-294, nlp-19, crh-2, ugt-25, C34E11.2, Y46E12BL.2, col-75, F13B12.2, ttr-17, F19C7.8, rig-4, spcs-2, T02G6.2, pqn-96, srh-128, aex-4, F55B12.10, Y48G9A.6, his-69, R148.3, urb-1, rps-19,
ugt-59, fpn-1.1, nhr-43, mut-16, ttr-18, Y37F4.6, Y106G6H.6, srj-7, srw-113, btb-11, R04A9.7, nhr-169, cyp-33D1, nssp-4, aatf-1, vpat-1, clec-170, C06H5.13, T09B4.8, bet-2, T28D9.4, trx-3, Y79H2A.2, C54E10.8, K09C6.8,
repo-1, cutl-9, sru-19, F54F12.1, rab-10, nccd-1, apc-2, C09F9.1, K09E2.2, mel-28, ugt-56, C16E9.1, npp-10, B0336.13, helq-1, irld-8, K10G9.2, Y66A7A.7, eps-8, ZC434.10, gap-2, fbxb-105, trmt-6, gex-4, ins-14,
srw-22, W09C3.4, vamp-7, tpst-2, Y6B3B.1, T20B12.5, Y48C3A.1, F15E6.9, F59A1.12, F32B5.2, col-20, Y54F10AM.11, idpb-1, C40H5.7, set-33, clec-66, R08E5.4, eif-3.D, ZK1290.1, gpaa-1, C52B9.8, K10G6.5, fbxb-19, his-35, srxa-2,
C48B6.4, cri-1, Y24D9A.7, bath-24, W09G3.8, ZK507.1, T03G6.3, pot-3, clec-144, T05B9.2, C14A6.12, gtnt-10, ccch-3, dbd-14, cgt-3, vps-50, ivph-3, irld-45, F57C7.4, Y32G9A.11, C42D8.9, F43E2.6, K11D12.12, ppw-1, sfxn-1.1,
tads-1, hrpl-1, C02H6.1, F54B11.11, srxa-12, R09A8.1, dhs-14, vha-7, mex-3, ced-6, ZC250.2, ntl-4, D1007.8, nlp-90, Y43F8C.17, ZK177.11, clec-218, F57F4.2, F16H6.10, btb-16, Y45G12B.2, T02H6.8, T27A8.3, zip-10, elof-1,
str-170, F54E4.2, fbxb-42, K02E2.11, srb-2, F29B9.8, T26F2.1, F34H10.4, F54H12.5, C28F5.4, C02E7.8, let-526, spig-17, ZK287.1, cec-10, R09B5.11, fip-5, fbxa-197, nmt-1, chil-1, srlf-35, nlp-3, lin-52, F49C12.3, C48E7.6,
lin-29, attf-2, T02G6.4, gadr-3, capg-2, F36A2.9, F44D12.6, F14D7.14, C56G7.2, T03F6.7, cct-2, T19B4.5, ZK809.8, E02H4.4, W08F4.13, C54D10.9, rsy-1, vmo-1, nmy-2, usp-39, T01G5.8, anmt-3, rpl-3, tag-209, F47G9.4,
ZK154.6, acdh-11, C27H5.6, par-2, F09C6.15, lgc-23, mrp-4, pry-1, fbxa-176, C53A5.16, H34I24.1, thoc-3, athp-3, cox-5A, klp-15, tpxl-1, tag-340, gly-14, let-805, tre-3, Y111B2A.27, fbxa-111, Y38F2AL.12, str-97, F21F8.5,
Y59H11AM.1, R03G5.6, Y92H12A.3, unc-50, Y69H2.7, chts-1, clec-65, srh-234, prp-4, H11E01.2, F38B6.2, dbd-3, Y43F8B.7, lge-1, anat-1, T23F2.2, srd-59, B0410.3, prkl-1, Y47D7A.9, cyn-6, math-27, T23B5.3, T02H6.5, nmtn-1,
srh-240, clec-150, ephx-1, clec-91, ZK418.2, F53A9.3, Y17G9B.2, daf-19, inx-14, Y57A10C.1, gly-20, srt-42, F54B11.5, fkb-5, gst-7, acdh-1, hphd-1, R07E3.6, nola-3, F58G6.7, srg-38, srv-31, F31D5.6, Y5F2A.4, cey-3,
F54D10.7, stdh-2, swsn-7, C55A6.7, F14H3.12, T09F3.5, nekl-4, piit-1, best-22, srw-85, ant-1.4, W02D9.9, sul-1, Y62E10A.19, srg-20, F09B12.5, B0222.11, ZK353.10, Y38H6C.8, dod-3, C26B9.6, F54B8.1, AC8.12, C49C8.3, C06C6.8,
ZK1098.6, rpa-1, nkcc-1, glrx-3, T03G11.9, nta-1, ndx-6, C40A11.4, srbc-48, slc-17.7, scl-19, elac-2, hsp-12.2, K08H2.4, srh-241, F53H2.1, mog-7, R166.3, ogdh-2, camt-1, flp-23, Y32B12B.8, F36D1.13, ZK816.1, Y116A8C.19,
rpl-10a, T27A8.5, B0261.6, T20F10.2, F22E5.20, pch-2, CD4.11, K09H9.5, Y45F10B.12, C47E8.1, zipt-2.1, crn-3, T02H6.10, F13B6.1, srd-42, T13F3.9, T04C9.2, str-168, F07E5.5, F59E12.3, srbc-58, cisd-3.1, T19C3.6, str-248, abtm-1,
W05H9.3, gcy-22, F42A8.1, imb-1, Y40B10A.9, W03G11.2, F31B12.4, rpap-3, ets-4, cyd-1, srz-28, fbxa-138, tra-1, Y52B11A.20, fbxb-5, Y116A8C.20, egl-47, H25K10.2, nhr-107, pup-2, nssp-7, ptr-19, aptf-3, fbxc-58, fbxa-202,
Y53F4B.10, npp-27, srw-21, taf-10, tmbi-4, tag-273, C18H7.13, F34H10.3, clec-253, rol-6, C53D6.5, arf-5, gpcp-2, cup-2, ttr-23, cest-29, unc-13, F53E4.2, cut-2, Y52B11A.8, F57G4.10, T22C1.12, str-264, nhr-71, Y73B6BL.44,
Y6G8.16, W06D11.3, F15H10.12, Y71F9AL.8, nos-3, unc-58, skpo-3, T05B4.12, B0035.18, Y39A1A.10, lgc-22, C14C11.2, Y41D4A.6, T25B2.3, K12B6.8, K01G12.3, T22F7.4, lys-7, F14D7.1, F01D5.3, srz-102, ogt-1, F20G2.1, lfe-2, rplp-0,
vit-5, snb-1, psr-1, D1079.1, Y47G6A.26, stg-2, T25B9.12, W04C9.6, C54C6.4, tsr-1, nssp-76, tomm-20, fce-1, C18A3.3, Y57G7A.2, srg-44, pugs-11, cuti-1, pyk-1, Y67D8B.2, F53F4.2, Y51H4A.16, spig-1, T01C8.3, F56C3.4,
K01A12.4, W04H10.6, K11D9.3, C55A6.6, skr-4, M28.8, Y39A3B.1, C30A5.16, cnx-1, K08B4.5, rac-2, atz-1, M01H9.4, C02B10.3, R08E3.2, hsp-25, cebp-2, C24A11.2, exos-9, osta-3, F28A10.8, fbxa-57, nstp-1, fbxa-25, lec-9,
F25E5.16, CE7X_3.1, acp-1, col-115, txt-9, idpp-4, ZC204.6, str-60, mct-1, T10E9.5, C10A4.1, R05D7.2, F09C6.13, H09G03.1, best-23, AH10.2, ZK945.7, tba-6, sru-40, mfb-1, pid-4, fip-2, ptc-1, osg-1, srv-19,
srw-79, Y47G6A.5, T04F3.1, sel-11, R08D7.5, cul-6, srr-8, M01B2.12, F19C7.5, amt-2, F56C4.1, Y95B8A.4, F10E9.1, T23G11.7, srh-17, B0244.5, F36F2.2, F49C12.11, gtnt-5, F38A5.8, fbxa-28, set-32, C50F4.9, gpd-3, gtap-1,
fbxc-23, F52C6.14, rplp-2.2, K11H12.7, tag-243, kqt-2, srt-32, Y57G11C.21, ugt-12, nssp-20, sig-7, hsp-16.11, ZK1307.2, nlr-1, Y57E12AL.2, W07G4.8, Y17G9B.8, clec-158, mfsd-13.2, ZK1290.15, tag-344, calm-1, rpb-7, C32B5.7, ttr-27,
egc-3, mab-31, B0403.5, Y39B6A.27, cwp-5, cyp-35B2, rol-1, bath-44, B0507.2, C50B8.6, apx-1, srw-136, C45G9.4, ero-1, mcrs-1, syp-3, F19G12.1, cni-1, 21ur-12313, obr-2, srxa-16, dsl-1, F25H2.4, ceh-14, srlf-19,
dkf-1, gcy-19, clec-107, klf-2, kcnl-3, C17C3.6, K09A9.8, nhr-198, F11G11.4, H40L08.3, C24H12.12, ndx-3, F36F2.8, prx-14, npr-24, gcp-2.3, F27E5.3, M01H9.2, ptr-14, arp-6, F46C5.2, ZK666.4, K02D10.3, F53C3.3, Y22D7AR.12,
F41G3.6, T08G5.15, ulp-4, spig-15, ztf-11, hinf-1, adsl-1, Y19D10A.8, ptr-21, rps-11, fkh-10, F23D12.7, mlc-7, F52G3.3, cah-3, srx-80, R08F11.7, F02H6.71, dnj-5, taf-11.3, T24H10.1, rgs-7, rps-25, taf-5, ham-1,
cyp-35A1, taf-2, ints-9, Y95D11A.3, col-92, oac-7, snb-2, F20D1.3, ceh-18, ttr-20, spe-40, rab-7, ddo-1, srh-243, F35F10.5, F36D1.9, Y47C4A.1, ZK1053.6, hdl-1, wwp-1, agns-1, Y53F4B.12, T15D6.1, klf-3, Y43F8C.5,
K09H11.10, chil-17, T09B9.5, ppcd-1, srd-49, nhr-101, ser-1, mans-3, F53F4.1, F19B10.3, C09G12.5, hint-1, T02G6.6, ist-1, Y9C9A.13, gtnt-56, bcas-2, ftn-1, atg-10, tmem-107, C50B6.3, brd-1, F22E5.17, F36F12.4, C44H9.6,
cutl-8, lin-26, mif-4, numr-2, kola-4, srbc-78, ins-3, rfp-1, tin-13, W04A8.5, F13D12.10, atf-2, Y105C5B.20, soc-1, F14B8.6, gtnt-2, nssp-17, tub-2, F41F3.3, F11A1.2, irld-27, W04A8.1, K11E4.1, sru-26, tag-280,
Y116F11B.8, fbxa-58, ddn-2, ttr-43, F14F8.9, clec-227, str-221, ZK813.2, T04C12.9, bgnt-1.2, Y71A12B.24, lips-16, T06D8.2, mca-1, flh-2, col-118, F54D11.3, W08F4.12, K11H12.9, str-207, T01G1.4, C30F12.2, clec-5, C56G2.9, C06E1.11,
ugt-67, dop-2, B0244.10, srxa-11, fbxb-98, ehbp-1, irld-42, str-200, pcyt-1, F18G5.6, F56F4.8, asp-2, lgc-34, grl-2, F58E2.2, F35C11.4, Y54F10BM.6, R07B1.5, C05D9.4, C14A6.6, haf-1, msrp-2, swp-1, C18D4.8, ZK1320.7,
T16G1.4, T28H11.8, 21ur-4153, srd-7, C31H2.3, Y42H9AR.5, K04H8.2, F31A3.5, Y26D4A.17, gpa-18, C33F10.11, irld-16, fbxa-174, set-18, mcp-1, W09G12.9, F28H1.4, ZK177.9, T04C9.3, pxd-1, ythc-2, lsm-1, gtnt-9, Y39A1A.3, pacs-1,
glh-3, Y51H4A.6, cct-8, eef-1A.2, coa-6, F59D12.5, F21C10.3, C50C3.19, srh-123, W06H8.2, idh-2, T15B7.15, sri-26, spl-2, alg-4, Y59C2A.2, srsx-3, ikb-1, Y37H2A.7, cln-3.3, mam-6, srw-8, C17A2.4, F14D7.18, F53B2.5,
F49C12.15, T08B2.11, rga-2, F44A2.7, C03B1.4, fbxb-114, tpst-1, T24C12.1, K07A12.8, B0244.4, asp-19, Y45F10C.2, Y105E8A.29, Y55F3C.4, pals-15, srbc-26, F12E12.6, clu-1, clhm-1, clec-136, twk-40, btb-8, C36B7.4, dpyd-1, C27A7.8,
W05B10.4, Y32F6B.1, Y105E8A.13, C54C6.11, ZK218.8, hyl-2, B0393.7, str-166, nhr-80, srh-111, C11H1.8, Y106G6H.8, tbc-8, F11E6.8, gly-18, clec-246, Y7A9A.1, egg-4, R04B5.5, M04C3.1, T10C6.6, rpl-37.2, C36B7.6, fbxc-52, ugt-28,
fbxb-14, nol-9, T22F3.12, W03D8.10, npr-9, Y75B12B.11, ZK666.11, C30G7.5, Y39B6A.25, cnnm-4, ptp-5.2, lgc-27, B0198.2, K08C9.5, fut-4, srh-119, sptf-2, ndua-13, nhr-25, lin-46, H14E04.2, srp-3, sinh-1, F32B4.8, ints-3,
T23G5.3, F20E11.7, F32E10.8, mtm-9, lron-8, psf-1, F40H3.6, Y53G8B.3, spon-1, cest-10, par-6, F57E7.2, suds-3, srw-1, bcl-11, tpan-1, fipr-13, hda-11, him-6, C16C8.4, did-2, C17B7.8, ctf-18, mrpl-2, inx-11,
axl-1, srh-172, C16C8.14, T10F2.5, C08F11.2, elpc-2, F15E6.5, K09B11.5, F11C1.4, ZK121.2, srt-31, F28B1.2, egl-13, gst-22, haf-7, try-10, M04G7.2, F36H5.8, Y62H9A.3, T06E4.5, papl-1, cdd-2, zhit-1, cutc-1, rmif-2,
chil-28, srx-116, lido-14, egl-9, K12H4.7, skr-14, M60.4, nspg-11, mbtr-1, F01D5.6, arrd-24, C03F11.4, T21B10.3, ZK697.3, Y80D3A.8, sea-2, pcp-5, math-47, madd-4, Y8A9A.3, Y39A3CR.5, ZK1225.4, F01D4.5, pstk-1, F31D4.5,
Y40H7A.2, ZC477.3, lea-1, mec-9, ZK867.2, T28A11.17, F35C8.8, C18A11.6, F35D11.4, tag-65, M05B5.3, srh-245, hut-1, alg-2, alh-6, ced-11, nhr-120, pde-3, Y67H2A.7, best-1, txt-2, C17F4.8, rps-12, F37C4.4, mdt-15,
F55E10.2, T02H6.3, kle-2, irk-2, aakb-1, F40F8.3, F58D5.8, C24H10.3, C18E9.7, F59E12.8, K06H6.1, nssp-14, gana-1, srg-7, ZC190.2, pbo-4, Y70C5B.2, F09G8.5, C16A11.7, mir-8199, Y40A1A.1, his-1, lgc-1, fbxb-93, F35D2.6,
ubr-5, fbxa-37, T27F6.10, best-24, C34E10.10, F32D8.12, F56D5.9, F13B6.3, C26D10.7, sar-1, ent-4, W04H10.2, Y73B3A.13, srj-22, nhr-268, Y108F1.1, sorf-1, F11A10.6, vacl-14, nsph-3.1, ZK792.4, M163.8, C01G10.6, ZK1193.4, spe-55,
fpn-1.2, fbxa-38, egrh-1, sec-15, arx-5, ptr-10, eat-6, F27C8.3, fbxa-105, M176.10, R04D3.4, gcy-23, R144.6, zim-2, Y55F3C.13, B0361.11, F56A4.3, dbd-18, C01C4.2, Y70C5A.4, mltn-3, F23C8.11, T16G1.7, rpl-8, nstp-9,
F45H10.2, K01D12.1, F45F2.9, sre-51, Y40H7A.9, C33B4.5, gbh-1, B0454.26, F37B12.1, str-20, VZK822L.2, F54B11.8, his-11, ets-5, sms-3, C41G6.13, dmsr-15, W08F4.7, col-180, dbd-6, pfn-1, asp-12, F56D6.9, deps-1, ZC196.8,
ptr-12, ztf-23, nhr-35, vha-16, C44H4.6, lgc-42, nlp-78, cah-4, Y48G9A.12, ttr-16, pat-3, F10G7.10, bgnt-1.1, oig-3, Y53H1C.3, ubl-5, srh-115, cpg-1, oac-15, ckb-1, pals-24, nyn-2, T11G6.5, clec-167, rme-8,
T20D4.19, hst-2, scp-1, Y113G7B.15, F49C12.4, srlf-13, F35G2.3, slcf-1, hsp-12.3, F56A8.5, comt-4, B0244.9, brc-1, T19D12.4, srd-68, mks-3, lin-7, F54C8.6, Y57G11B.3, vps-32.2, cest-3, mtd-1, R13H4.2, W10D9.2, slc-9B.2,
srh-73, mcm-5, kdin-1, seb-2, F15G9.3, ekl-6, fzo-1, srh-109, F07E5.7, ipla-3, Y39B6A.32, T08D2.2, ccdc-47, srt-48, R10E4.1, grl-14, rgs-5, cyk-4, F16G10.15, atg-13, pudl-1, ZK1128.7, tba-9, C50H2.7, sbsp-1,
T08G5.9, lip-1, sqv-4, prx-19, str-130, fbxb-37, F40A3.2, srlf-3, him-10, T02E1.6, F23D12.8, fbxa-182, ZK1248.11, Y22D7AR.6, Y54E5A.2, 21ur-10109, F36D1.14, rpn-13, herd-1, trp-4, F58E2.5, mat-1, T08E11.8, flr-4, mltn-4,
R03H10.5, F52D10.4, srh-33, T10E9.1, F36D4.4, nhr-37, K11H3.3, C06A6.2, C09H5.7, del-1, F35E8.1, delm-2, C39D10.1, scpl-1, xpd-1, eif-6, daf-14, C17H12.12, srj-27, F37A4.5, EEED8.18, ZK742.3, Y38H6C.21, amx-3, nhr-288,
unc-31, abu-3, jud-4, pmpl-1, K07B1.4, spr-3, madf-5, dapk-1, sdz-16, ehn-3, bath-43, aman-3, nth-1, K09F6.3, T28A11.2, ZK697.8, ZK809.5, clec-238, math-24, lfi-1, F53F8.6, arrd-15, F23G4.1, R05A10.4, mfsd-8.2,
idpb-4, F47B3.7, T08D2.8, Y57A10A.5, T05E12.9, srg-48, F55A12.5, fbxb-44, F55A3.2, Y105C5A.1285, pipp-4P, twk-49, gnrr-7, Y53F4B.19, ttll-4, laat-1, lin-61, srh-208, C34B7.1, rabr-2, F55C9.6, K06C4.7, str-258, F14F9.6, D2045.7,
mrps-22, srsx-21, tmem-39, Y71G12B.10, F27B3.6, srh-207, F35E8.7, E03H12.9, F39H11.1, EGAP1.1, nspe-3, srh-288, ZC239.6, grl-25, irld-15, Y57A10A.29, pgp-13, nep-2, K10G6.9, cyp-25A2, btb-5, comt-5, sql-1, C41G7.7, pals-9,
npp-14, T27E9.6, srbc-31, vrp-1, rpl-15, pqn-20, pdf-1, oac-12, cle-1, F58A4.1, isy-1, Y39A1A.18, W06F12.2, math-18, sds-22, uri-1, mrpl-23, acox-3, C55A6.4, sqst-1, del-3, dhs-25, mpz-6, T03G6.1, ZK418.5,
F55A4.4, snb-6, Y59E9AL.36, ceh-62, C38C3.6, dod-20, F18E9.7, F21D5.3, Y59A8B.21, M02D8.5, swt-6, C07F11.2, srxa-5, F35D11.3, C52E2.4, Y71F9AL.10, C11H1.9, srh-300, D1005.5, C18F10.9, sdpn-1, F28A10.10, ndub-10, Y38H6C.15, C17F3.3,
sre-13, sri-74, C35E7.7, C01B7.5, M106.7, ubc-6, atf-8, F07B7.2, dot-1.4, tba-5, BE10.1, F49E8.7, exc-5, Y79H2A.4, gpdh-1, hrg-11.2, Y48B6A.10, luc-7L, R151.1, F08D12.7, F55H2.8, F12E12.1, acr-8, his-33, cdk-12,
lgc-8, mgrn-1, F20D6.1, rpl-23A.1, T24D5.1, F14H3.15, sma-6, dgk-1, edc-3, rnp-9, fbxa-61, nhr-118, twk-35, F55F10.1, T24H10.5, F22D3.5, frm-10, folr-1, clec-116, srx-112, fbxa-209, otpl-6, Y43F8B.17, W08A12.3, F47B8.8,
R102.3, F49D11.3, ccdc-149, T28A8.2, irld-56, ced-5, skp-1, C15A11.7, rpb-5, str-243, htt-1, pnn-1, dro-1, zyx-1, F29A7.4, C09D4.9, fbxb-71, Y71A12B.2, ndub-8, F07B10.7, srz-60, srbc-10, T07C4.12, M195.4, lact-2,
pgam-5, cya-2, srbc-56, F44A6.4, gadr-1, T08D2.6, cdc-37, str-261, hlb-1, F19B10.10, sra-2, F56H6.1, chil-26, Y39A1A.17, F41G4.8, cng-3, C04E12.6, old-1, pals-29, nduf-6, C36B1.13, ZK1240.8, wht-1, arrd-25, lbp-9,
Y49F6B.13, bkip-1, nsf-1, F15H9.1, egl-17, pigv-1, sdha-1, fbxc-51, hmit-1.2, tnt-3, C02B8.12, amx-2, C40H5.2, nhr-91, rhi-1, C46G7.2, cpsf-1, C27A2.7, gegf-1, ptr-6, T13C5.2, glr-2, dml-1, R144.19, Y73F8A.15,
F23D12.10, C17E4.20, inpp-4B, EEED8.13, F22F4.5, best-13, Y51H7BR.7, F31E8.4, asp-5, T25E12.14, Y105C5A.15, C24H12.7, ent-1, F26B1.5, nspd-2, C39E9.8, cyc-1, M151.7, F49C5.9, enpp-1, C05D11.5, dlc-3, hsp-12.6, hrde-4, R06C7.6,
hpk-1, M01G12.14, hrg-3, C42C1.12, F59A1.13, EEED8.2, hpo-31, F38E1.3, fld-1, snf-1, spe-51, rhy-1, C26E6.12, rom-1, oac-39, pud-4, srj-39, adh-1, cpna-1, spp-12, AH6.3, C17E7.12, srr-7, gly-16, cebp-1,
mlc-4, Y45G5AM.4, K06H7.1, T01C4.8, ced-3, F26G1.10, kri-1, Y37H2A.14, D2063.1, Y32H12A.1, pac-1, F26F2.5, slc-25A42, srd-73, zig-6, C39B5.5, sra-10, W04B5.1, osta-2, uev-3, F59A3.13, F59D12.2, ZK1010.5, arrd-27, F13D2.1,
Y22D7AL.9, EEED8.3, T05B4.9, C35A11.2, zig-13, mnm-2, txdc-12.1, srd-43, glb-24, Y38E10A.22, F35A5.5, F53G2.1, T26G10.9, magi-1, W05B2.7, T16G12.9, kvs-1, cyn-8, col-63, T13H5.1, ahsa-1, R05G6.12, nssp-24, atp-1, fah-1,
srw-11, ncr-1, C27C7.5, col-61, F57G12.2, F08C6.5, arg-1, idpp-3, R04B3.3, rlbp-1, Y54G11A.7, pbrm-1, spsb-1, K10G4.16, F35F10.13, nas-3, tcl-2, F53F8.5, C29F7.10, nhr-6, srh-199, F26G1.3, tost-1, Y110A2AL.6, Y75B8A.39,
F22B5.10, his-34, C08F1.6, cyp-35A3, daf-42, plpr-1, Y73B6BL.20, clpr-1, H04J21.1, glb-33, C03C11.1, cdap-2, sra-35, tsp-17, C25A11.2, srw-3, C29F5.1, str-227, K10C2.6, T23D5.8, lec-10, fut-2, ama-1, D1065.3, Y45F10D.16,
cec-4, daf-12, his-51, T13F2.6, Y74C10AR.2, ZK795.3, ZK945.4, pqn-90, T01C8.2, cepr-104.1, Y69H2.1, F10G2.4, nlp-30, C01B4.7, C13F10.6, F19B2.5, pdi-3, bath-10, W03G9.10, F16G10.10, C43F9.11, nhr-249, C36E8.4, F02E11.7, eif-2Bepsilon,
qua-1, algn-8, spi-4, F01D5.10, tag-275, trp-1, srx-35, F43C1.7, T10H9.1, unc-24, spe-47, npp-21, F30F8.9, C39D10.11, F44F4.15, F46C5.6, nhr-20, str-153, C01B10.9, srw-72, F56A11.4, Y65B4A.2, srv-7, F49F1.8, C01G10.10,
eat-20, ZC455.1, F02E9.3, M04B2.4, F17E9.16, ins-20, C53C11.1, plk-1, Y57G7A.11, C26E1.1, T09F3.4, F08B12.4, ceh-28, tag-89, K02E7.10, F53B7.4, nas-2, cest-2.1, lys-9, dhs-12, cor-1, Y40C5A.4, twk-30, sfxn-1.5, pnp-1,
srsx-16, R09H10.2, Y106G6G.1, trmt-10A, Y51A2A.5, Y111B2A.12, F38H4.3, E04D5.4, K06A9.2, mrpl-10, aman-1, F48G7.9, nmur-3, C54E4.4, cdc-5L, msp-79, K09F6.5, rnp-1, spp-25, clec-43, M04D8.7, meic-1, T20F7.5, kin-19, mfsd-8.3,
F58F6.3, ace-3, aex-1, clec-12, srd-33, srz-11, lev-8, lnkn-1, fbxb-56, scpr-1, T28B4.2, nsph-4.3, ivns-1, clec-240, nep-4, F53F1.4, sulp-8, Y49A3A.4, sms-1, dbd-12, T09B4.4, T07F12.2, F58B4.2, swsn-2.2, Y41E3.7,
M02D8.2, str-78, F22B5.5, cld-1, ZC250.5, isw-1, K09F6.10, F14H3.9, flp-15, aqp-10, Y43F8B.28, C03B1.10, art-1, srd-15, ZK1086.2, F52H2.5, F59A6.4, Y43F8B.13, F39H12.1, D1086.1, K04A8.3, ndab-2, fox-1, M199.9, F07A11.1,
T28D6.5, Y51F10.4, clec-159, nhr-129, F55C9.11, xpc-1, ceh-88, rme-6, ZK228.10, C09E8.1, srj-18, D1022.4, T21B10.4, srlf-29, fbxa-131, F20G4.2, F46B3.14, str-41, vem-1, C01A2.2, Y73E7A.5, F35B12.9, T27E4.1, T21B6.3, nhr-62,
nssp-6, C40A11.7, F28H7.8, C54E10.7, oat-1, unc-6, icpp-55, dom-3, F53F1.2, chkr-2, srh-41, C28C12.1, hsd-1, ceh-17, strm-1, F35F10.14, C29F3.3, nhr-39, F44E2.10, F21G4.1, algn-3, Y50E8A.10, dop-4, wago-2, C43E11.12,
M03F8.5, R102.8, T15B7.10, B0228.7, R05D3.8, gplb-1, grld-1, bus-4, nsun-2, gur-3, asic-1, C31H5.7, cab-1, hrpr-1, rde-4, act-2, mce-1, unc-42, Y57G7A.6, F16G10.5, let-756, txl-1, W09C5.12, his-41, ZK1127.13,
nas-20, C16B8.4, dgk-5, K05G3.2, bath-40, nfm-1, npr-15, syp-2, Y65B4BL.4, K08H2.3, nifk-1, ZK1290.7, fat-6, math-42, K01D12.10, K09F5.1, col-149, cyp-42A1, cyp-14A2, ZK507.3, cri-2, C09B9.2, ztf-25, H12D21.2, F11A5.5,
srh-264, tsp-15, flp-3, W03G1.5, Y119C1B.10, Y11D7A.8, nhr-51, cyp-33C7, ZC412.8, srw-65, C49H3.12, Y41D4B.1, acl-1, clec-1, nssp-34, F07F6.2, srh-278, rom-2, C01A2.9, cyp-32A1, nspd-3, F34D10.4, tag-191, oac-51, K01A12.3,
nhr-147, glr-10, gras-1, C27F2.10, hcp-6, rev-1, mrt-2, M162.7, dod-24, srj-25, F14F7.4, Y116F11B.14, tat-4, spr-4, T26C5.3, F26A1.7, Y37E11B.9, Y82E9BR.5, rab-3, R05D3.12, kcc-1, Y53C12B.1, tlk-1, adr-2, srx-20,
sra-17, cup-4, F43E12.1, C04E12.10, B0035.21, abhd-5.2, R186.3, gtnt-27, pes-5, ugt-26, col-108, lipl-4, T23B7.2, rpn-9, R186.8, clec-78, rpl-30, stg-1, npp-4, C01B7.7, gap-1, srw-117, R02D5.3, ZK218.5, srh-30,
M176.5, str-155, C10F3.7, sre-52, F19C7.6, nhr-273, gfat-2, clec-197, F57B10.8, tsr-2, sdz-24, F25B4.8, T05G5.4, F18C5.10, T22D1.8, str-87, F20D6.2, R04B3.1, C17G10.3, Y46H3C.7, math-10, F43C11.5, F47B7.2, pqn-83, ZK1086.3,
flp-11, Y64G10A.10, cdc-25.3, tyr-3, spin-2, srh-233, gldi-1, idpp-5, T23B3.1, F47E1.1, sru-31, algn-14, T13F2.4, dhs-28, F07D3.3, mjl-1, ZK896.5, srt-25, mog-4, atln-2, cgt-2, M151.2, srr-5, C28H8.5, C43H6.4,
F09C12.2, F15D4.6, rsp-8, W01C8.1, fbxa-15, srx-9, Y53F4B.1, Y7A5A.5, vet-2, uda-1, cyl-1, eakr-2, sws-1, cdkl-1, srj-32, cox-6C, F42C5.6, H12I13.1, glb-2, C49A1.1, K02E7.1, uroc-1, panl-2, dpy-10, F14F9.5,
K03H4.2, F39H12.3, Y39A3CL.4, Y43B11AL.1, spe-27, srx-55, Y53G8AM.4, rgs-11, F42C5.9, B0207.1, cutl-1, zipt-16, C25F9.5, K04A8.1, frpr-2, R07G3.8, F36D3.8, cutl-22, rig-5, pho-6, F54E2.1, ugt-54, inx-17, nas-39, str-148,
uaf-2, nhr-94, cit-1.1, clh-1, C02D5.4, cdr-2, M28.10, C26F1.3, srj-16, fbxa-116, R02D5.8, fkb-2, str-3, 21ur-15455, snpc-1.4, srt-44, nurf-1, C08F8.13, ceh-9, clec-127, D2021.4, T09B4.7, ipp-5, vit-2, egal-1,
phg-1, prpf-4, gsnl-1, frm-2, Y53G8AR.8, lbp-6, iscu-1, gsk-3, gck-2, srh-104, pept-1, abi-1, gtr-1, Y54G2A.11, ttll-15, nspe-6, F09F7.6, F44D12.19, Y1A5A.2, grl-10, B0205.9, C11G10.2, C38C3.4, F58E6.5, zip-5,
F14F9.4, fat-3, fbxa-150, ham-2, K03H6.1, Y47D3A.13, F40D4.12, acdh-2, R160.4, Y102A11A.2, acc-2, K04G2.4, dyf-11, Y92H12A.2, Y57A10C.10, F26F2.10, pnc-1, F48F7.6, gpdh-2, zipt-11, prx-11, Y26G10.5, che-14, K01A2.5, F33C8.4,
srg-61, math-31, C38H2.3, gck-1, C45G9.10, C01G5.5, F39E9.6, let-60, pnk-4, F25E5.9, F07G6.8, str-46, C25F6.8, Y52D5A.2, ben-1, gale-1, grd-8, T05C12.9, C26D10.6, Y39G10AR.16, ppm-2, Y119C1B.1, fbxc-24, F54C9.9, F56H6.13,
F07G6.2, gbb-2, Y47G6A.29, mdt-18, str-158, asg-1, prx-5, Y57G11C.1142, F35A5.1, C50F4.1, gsr-1, mip-2, C33A12.3, tasp-1, his-22, H03G16.6, C08F8.15, T10C6.16, clec-264, C13A2.11, nhx-4, W04G3.13, B0024.3, pgp-7, srt-53,
ints-7, fipp-1, C54C6.7, col-151, gst-30, T10H10.2, F52C6.3, T24E12.3, T18D3.9, srd-29, srz-90, Y54F10BM.3, Y39H10A.5, F36D3.4, Y49F6B.2, gcy-7, F32D8.4, icp-1, str-40, T04A8.18, shc-1, lgc-35, R02D5.6, C36C9.4, C41D11.3,
cdt-2, sru-33, srw-32, acr-23, Y38H8A.7, rps-8, T28D6.4, C05D9.7, B0361.9, frpr-17, srw-97, C04B4.2, suco-1, H25P06.5, irld-61, C05E11.3, C08B6.10, F10D7.3, F47E1.5, F58D12.3, C15H7.3, npp-13, acr-25, srz-8, Y66D12A.3,
F58E6.6, idpp-15, gex-5, spe-42, F15E6.6, xtr-2, C36B7.8, Y57G11B.5, pnpt-1, gpb-1, cey-4, ZK380.4, grd-10, W05E10.5, srpa-68, gfi-2, W09G12.6, hsd-2, Y56A3A.22, tax-6, ZK697.14, wrt-3, npr-40, cpg-7, zig-7,
K05B2.4, T25G12.11, nhr-173, mcm-2, srt-2, eri-9, pals-5, C44H9.5, F49C5.3, ZK836.3, marc-2, C15H9.2, W02B8.1, clec-251, try-4, W05B2.2, F23F1.10, F56A6.5, fbxa-17, Y38E10A.28, fbxo-11.2, pugs-3, Y105E8A.20, Y57A10A.13, acr-6,
bus-22, C14C6.2, Y46H3A.5, gcp-2.1, gcy-13, C30F2.2, F52A8.1, K05C4.2, cror-1, F55H2.5, gpx-5, Y17G9A.4, srw-122, M05D6.3, T22C8.1, K04E7.1, smg-9, swsn-4, gnrr-3, daf-1, aldo-2, ZK54.3, K09C6.1, srd-8, rpms-1,
srh-223, figl-1, gldi-10, cdr-1, Y60A9.3, paqr-3, npp-24, F14H3.6, ins-33, B0244.6, srh-89, F47B3.4, cup-16, K07F5.6, rer-1, sacm-1L, C27B7.9, his-21, R12G8.1, W02D3.12, nemt-1, dmd-6, nipi-3, 21ur-14437, spp-30,
fath-1, jmjd-3.1, tor-1, F23H11.2, elo-2, F53F4.16, R10E8.5, F13H6.5, Y106G6H.16, nhr-204, grd-12, C06A1.6, nsun-5, irld-31, goa-1, F16F9.4, ugt-49, C30A5.10, sox-3, 21ur-12337, gadr-2, srsx-27, blos-4, dmsr-10, ZK1055.5,
srx-54, T25F10.3, spl-1, ZK666.12, Y106G6E.8, dod-22, T21C9.9, oac-32, C34B4.5, srw-71, mdl-1, tyra-3, T16G1.2, F48E3.2, ZK858.6, kin-2, T23E1.2, akap-17A, kbp-2, srz-19, Y73C8B.1, scl-1, folt-3, hpo-35, F46C3.7,
F25D1.8, T08D10.3, Y41D4B.15, srg-29, F59E11.2, syx-17, ztf-15, mpk-2, dhc-1, wshc-2, tra-2, F25H5.2, mtcu-2, F56D5.6, F39E9.1, Y45F10D.7, nlp-62, aptf-2, hlh-11, clec-40, nssp-77, cal-3, sru-7, srh-257, Y53F4B.39,
gst-29, R12H7.4, dhs-21, B0457.4, ubq-1, kdp-1, pat-6, flh-1, ZK1053.3, T24A6.17, F28B1.4, ccpp-1, srab-18, srd-25, clec-80, C33E10.1, twk-37, lpr-3, btb-20, F26F2.8, nlp-46, rpm-1, xpo-7, Y17G7B.21, txt-10,
Y110A7A.15, dhcr-24, Y38F1A.8, odr-4, scd-1, C34F6.10, syg-2, acbp-4, fip-1, F35B12.10, nhr-261, T01B7.5, inx-20, K05F1.6, M04D5.1, D2023.1, wdr-5.3, ncx-3, T01G6.10, F55B12.2, F37A8.2, trpp-12, srab-20, T06D4.6, alh-11,
srh-213, nubp-1, nhr-248, F22B5.6, set-10, tbg-1, sta-2, gab-1, F13G3.10, zmp-2, tph-1, Y56A3A.6, ptp-1, snf-3, F54D12.1, srt-27, F56A4.4, C55A1.9, F18C5.5, F59B10.4, ngn-1, math-29, F52B11.5, odr-1, exo-3
